Relations of Homo sapiens S100A7L2 in curated interaction databases, through Pathway Commons

S100A7L2 interacts with ANAPC7 (BioGRID) [PMID 33961781]; GAPDHS (BioGRID) [PMID 33961781]; GNPAT (BioGRID) [PMID 33961781]; KIF20A (BioGRID) [PMID 33961781]; PLSCR3 (IntAct/BioGRID) [PMID 32296183]; PPM1B (BioGRID) [PMID 33961781]; PPME1 (BioGRID) [PMID 33961781]; S100A7 (IntAct/BioGRID) [PMID 32296183]; S100A7A (IntAct/BioGRID) [PMID 32296183].